Organism: Rattus norvegicus
Source: miEAA, miRWalk Pathways mature

microRNAs (2):
rno-miR-494-3p, rno-miR-1-3p

microRNA set: rno04740 Olfactory transduction
